SSR2
Homo sapiens, miEAA, NPInter mature

microRNAs (49):
hsa-miR-1207-3p, hsa-miR-1251-5p, hsa-miR-1256, hsa-miR-1293, hsa-miR-136-3p, hsa-miR-141-3p, hsa-miR-149-3p, hsa-miR-154-3p, hsa-miR-182-3p, hsa-miR-1827, hsa-miR-186-3p, hsa-miR-18a-3p, hsa-miR-18b-5p, hsa-miR-1909-3p, hsa-miR-1912-3p, hsa-miR-196b-3p, hsa-miR-19b-1-5p, hsa-miR-19b-2-5p, hsa-miR-205-5p, hsa-miR-216a-3p, hsa-miR-223-3p, hsa-miR-296-3p, hsa-miR-324-3p, hsa-miR-339-5p, hsa-miR-345-5p,
hsa-miR-34b-3p, hsa-miR-3529-5p, hsa-miR-379-3p, hsa-miR-4317, hsa-miR-4328, hsa-miR-449c-3p, hsa-miR-452-3p, hsa-miR-4644, hsa-miR-4676-3p, hsa-miR-487a-3p, hsa-miR-518c-3p, hsa-miR-551a, hsa-miR-551b-3p, hsa-miR-551b-5p, hsa-miR-584-5p, hsa-miR-608, hsa-miR-615-3p, hsa-miR-650, hsa-miR-769-3p, hsa-miR-877-3p, hsa-miR-892c-3p, hsa-miR-9-5p, hsa-miR-940, hsa-miR-942-5p
